GO term: regulation of cilium beat frequency involved in ciliary motility
Species: Macaca mulatta
Database: Gene Ontology annotations
Description: Any process that modulates the frequency of cilium beating involved in ciliary motility.
Identifier: GO:0060296
Parent terms: is a regulation of cilium beat frequency; is a regulation of cilium movement involved in cell motility; is a regulation of biological quality
Aspect: biological process
Evidence codes: IBA biological aspect of ancestor; IEA electronic annotation

Genes annotated directly (2):
- CATSPER1 (cation channel sperm associated 1): involved in, IBA
- CFAP45 (cilia and flagella associated protein 45): involved in, IBA

Genes annotated directly: involved in, IEA (6):
- BBS4 (Bardet-Biedl syndrome 4)
- MKKS (MKKS centrosomal shuttling protein)
- TTLL6 (tubulin tyrosine ligase like 6)
- CFAP20 (cilia and flagella associated protein 20)
- GAS2L2 (growth arrest specific 2 like 2)
- BBS2 (Bardet-Biedl syndrome 2)
